GO term: copper chaperone activity
Species: Canis lupus familiaris
Database: Gene Ontology annotations
Description: Directly binding to and delivering copper ions to a target protein.
Identifier: GO:0016531
Synonyms: copper carrier activity
Parent terms: is a metallochaperone activity
Child terms with annotated genes: superoxide dismutase copper chaperone activity (2)
Aspect: molecular function
Evidence codes: IBA biological aspect of ancestor; IEA electronic annotation; ISS sequence or structural similarity

Genes annotated directly (1):
- COX17 (cytochrome c oxidase copper chaperone COX17): enables, IEA; ISS; IBA

Genes annotated directly: enables, IBA; IEA (4):
A0A8I3PQ84, A0A8I3NJE4, A0A8I3MVS3, ATOX1

Further genes annotated to more specific terms (2):
- CCS (copper chaperone for superoxide dismutase)
- ATP7A (ATPase copper transporting alpha)
